GOMF_NEUROPEPTIDE_BINDING
Homo sapiens, MSigDB 2026.2.Hs, GO molecular function

neuropeptide binding

Exact source: GO:0042923

Members (26):
- CMKLR2 (chemerin chemokine-like receptor 2)
- GALR1 (galanin receptor 1)
- GALR2 (galanin receptor 2)
- GPR149 (G protein-coupled receptor 149)
- GPR171 (G protein-coupled receptor 171)
- GPR37 (G protein-coupled receptor 37)
- GRPR (gastrin releasing peptide receptor)
- MC3R (melanocortin 3 receptor)
- MC4R (melanocortin 4 receptor)
- MCHR1 (melanin concentrating hormone receptor 1)
- MRGPRX2 (MAS related GPR family member X2)
- NMUR1 (neuromedin U receptor 1)
- NMUR2 (neuromedin U receptor 2)
- NPBWR1 (neuropeptides B and W receptor 1)
- NPBWR2 (neuropeptides B and W receptor 2)
- OPRD1 (opioid receptor delta 1)
- OPRK1 (opioid receptor kappa 1)
- OPRL1 (opioid related nociceptin receptor 1)
- OPRM1 (opioid receptor mu 1)
- PTGDR2 (prostaglandin D2 receptor 2)
- SORL1 (sortilin related receptor 1)
- SSTR1 (somatostatin receptor 1)
- SSTR2 (somatostatin receptor 2)
- SSTR3 (somatostatin receptor 3)
- SSTR4 (somatostatin receptor 4)
- SSTR5 (somatostatin receptor 5)
